TLX3 (T cell leukemia homeobox 3)
Homo sapiens, ChEA3 tissue library, retina

Content: genes co-expressed with the factor in samples of this tissue

Co-expressed genes (300):
PCSK9, ALPP, ALPI, C11orf86, CT83, PAGE1, HOXA11, AKAP8P1, PRSS21, MAGEB2, MISP, HOXA13, S100P, HOXA10-HOXA9, HOXC11, CTC-295J13.3, RP11-470B22.1, ALPG, MRPS35P3, MAGEA3, PSCA, SPINK6, RAP2CP1, RP11-599B13.9, RPS24P17,
CPS1, OSBPL5, RP3-406C18.1, FOXN1, ART1, SLC12A3, BST2, MAGEB6, RP11-736N17.9, HOXA10, POU2AF2, MAGEA6, AC092570.1, RP11-748H22.1, H2AC19, PRR23A, TPT1P12, KCNK15, RP11-471M2.4, DUSP9, IGHV1OR15-4, RP11-361C13.1, GDA, ABCC2, CCN5,
HOXC13, AC087762.1, RP11-313M3.1, PTGES, PNKDP1, MAGEA9, HOXC10, SLC25A24P1, RRM1, EIF1P4, EPPK1, RP11-762N20.1, AC006130.4, PZP, LY6K, H3C15, H3C14, RP11-144G6.13, PKP3, TNFSF9, PTMAP4, RPL18P13, NPY4R2, MTND3P1, MCRIP2P1,
EPGN, MSLNL, SSU72P6, RP11-666O2.4, RP11-775A1.2, PRAC2, ENPP7, CH17-38B12.4, ASS1P1, H3C13, H4C9, ZFHX3, DNMT3L, GLP2R, AC016577.1, MAGEB17, RP1-85D24.1, LGALS9B, TESC, CTD-2139B15.1, EVPLL, STUM, RNY4P13, CD24P2, TMEM238,
ECEL1P3, SAPCD2P3, CLDN7, RP11-810P12.1, MYPN, SSU72L4, MFSD12, S100A4, RP1-142F18.2, RP11-460N20.3, MSLN, NPY4R, PDE1A, EN2, IGFL1P1, MYZAP, RNF182, CTB-159G17.4, CFD, TEKTIP1, AVPI1, FZD10, RP1-4G17.5, NXPE2, RP1-169K13.3,
H2AC12, H3C4, H3C10, PASD1, SNX18P2, C19orf33, H1-1, ECEL1P1, SNRPCP5, SLC7A5P2, CD70, RP11-589M2.1, RHOV, ATP5MC1P6, AC009133.22, CBY3, CH507-9B2.2, IMPA2, SPINK13, HOXA6, HMGN1P16, HPDL, RHOG, GJB3, FGL1,
TFRC, NKX2-3, SOX17, DNPH1, AL022344.2, SLC43A3, ANXA8, H4C14, VTI1BP4, OXCT1, CALHM3, GAL, H4C11, HMX3, OR51R1P, CTD-2138O14.1, HOXC5, CTD-3222D19.2, H2AJ, RP11-448K10.1, AGFG2, RP11-864G5.8, CAPG, PRTN3, RPS2P25,
RNF223, TMPRSS3, MAGEA12, RP13-766D20.1, PITX1, RP11-350O14.18, SACK1A, ZBTB45P2, OAS1, RP11-712L6.8, GCHFR, CDYL2, RP11-354B3.1, LAMC3, CDA, ZNF831, GKN2, RP11-718M20.5, H2BC12, SEC14L4, SERPINB5, LENG9, SSTR1, PGAP2, H3P26,
SRMS, H3C9P, H2BC15, H3C8, ANXA2R, RP3-363L9.1, GPATCH4, PRR25, FOXL2, MYC, SLC27A2, H2BC7, BRINP3, NDRG1, CARD10, PDCD6, PMM2P1, HNRNPA1P33, NDUFC2, RP11-145E5.5, FRAT2, AC007326.1, RP1-27C22.1, ALOX12B, OOSP1P1,
SIK1, OTULINL, H2AC21, CTD-2015B23.2, H2AC13, RP11-864G5.7, PRPS2, MCM2, TINCR, RP11-573D15.1, RP11-263F14.3, STAT5A, FEN1, AL022578.1, CTC-429P9.4, EBP, PRDM15, MCAT, H2AC7, H4C1, RP11-348A7.1, BIK, H2BC17, H4C16, RP11-259G18.1,
SVEP1, H2AC15, FOXD3, BRIX1, LRFN4, KAZALD1, RNF225, PLAAT2, HRCT1, BAG1, MRM3, CITED4, PDHA1, H2BC9, EIF2S3, NUP98, WBP1LP12, SAMD9, CTD-2165H16.3, H2BC13, MRPL36, TBX1, RP11-155N3.4, ANKRD60, ALPK2,
ZG16B, PON2, MBNL3, RP11-1223D19.6, CU104787.1, H2BC21, OR2S2, RPS4XP12, RP11-507F16.1, HTATIP2, AP000358.5, AC007136.1, TCFL5, PROC, HOXB6, BARHL1, HMG20B, CTC-479C5.11, MRPL35P1, CYCSP41, SCCPDH, TMEM106C, TLL1, AVPR2, H2AC11
